microRNA set: positive regulation of pseudopodium assembly (GO:0031274)
Species: Homo sapiens
Database: miEAA, GO Annotations indirect mature

microRNAs (198):
hsa-miR-3941, hsa-miR-4755-5p, hsa-miR-874-5p, hsa-miR-6515-3p, hsa-miR-25-5p, hsa-miR-4260, hsa-miR-6773-5p, hsa-miR-133b, hsa-miR-17-5p, hsa-miR-155-5p, hsa-miR-615-3p, hsa-miR-623, hsa-miR-484, hsa-miR-329-3p, hsa-miR-520b-3p, hsa-miR-21-3p, hsa-miR-186-3p, hsa-miR-106b-5p, hsa-miR-877-3p, hsa-miR-4757-5p, hsa-miR-6813-3p, hsa-miR-362-3p, hsa-miR-511-3p, hsa-miR-942-5p, hsa-miR-4763-5p,
hsa-miR-5589-5p, hsa-miR-137-3p, hsa-miR-619-5p, hsa-miR-129-5p, hsa-miR-93-5p, hsa-miR-642a-5p, hsa-miR-558, hsa-miR-3689a-3p, hsa-miR-7110-3p, hsa-miR-6821-3p, hsa-miR-4487, hsa-miR-29b-3p, hsa-miR-193b-3p, hsa-miR-582-5p, hsa-miR-7159-3p, hsa-miR-122-5p, hsa-miR-6744-3p, hsa-miR-6799-5p, hsa-miR-301a-3p, hsa-miR-4731-5p, hsa-miR-301b-3p, hsa-miR-519d-3p, hsa-miR-218-5p, hsa-miR-6749-3p, hsa-miR-655-5p,
hsa-miR-106a-5p, hsa-miR-6779-5p, hsa-miR-520e-3p, hsa-miR-302e, hsa-miR-4430, hsa-miR-330-3p, hsa-miR-3914, hsa-miR-4728-5p, hsa-miR-133a-3p, hsa-miR-135b-5p, hsa-miR-3689b-3p, hsa-miR-1236-3p, hsa-miR-29a-3p, hsa-miR-101-3p, hsa-miR-4672, hsa-miR-195-5p, hsa-miR-3652, hsa-miR-6790-3p, hsa-miR-302c-3p, hsa-miR-2276-5p, hsa-miR-6514-3p, hsa-miR-6778-3p, hsa-miR-5011-5p, hsa-miR-6878-3p, hsa-miR-150-5p,
hsa-miR-373-3p, hsa-miR-205-3p, hsa-miR-1277-5p, hsa-miR-6873-3p, hsa-miR-520a-3p, hsa-miR-328-3p, hsa-miR-504-3p, hsa-miR-1207-3p, hsa-miR-557, hsa-miR-1-3p, hsa-miR-211-5p, hsa-miR-4267, hsa-miR-4295, hsa-miR-1224-3p, hsa-miR-4780, hsa-miR-6506-5p, hsa-miR-590-3p, hsa-miR-6894-3p, hsa-miR-223-5p, hsa-miR-186-5p, hsa-miR-5581-5p, hsa-miR-130a-3p, hsa-miR-335-5p, hsa-miR-3689c, hsa-miR-212-5p,
hsa-miR-744-3p, hsa-miR-215-5p, hsa-miR-608, hsa-miR-6883-5p, hsa-miR-135a-5p, hsa-miR-6780b-3p, hsa-miR-302d-3p, hsa-miR-210-3p, hsa-miR-367-5p, hsa-miR-1304-3p, hsa-miR-520d-3p, hsa-miR-106a-3p, hsa-miR-4768-5p, hsa-miR-520g-3p, hsa-miR-1266-3p, hsa-miR-4495, hsa-miR-138-2-3p, hsa-miR-6780a-5p, hsa-miR-125b-5p, hsa-miR-466, hsa-miR-3680-3p, hsa-miR-3183, hsa-miR-149-3p, hsa-miR-6845-3p, hsa-miR-199a-5p,
hsa-miR-4778-3p, hsa-miR-130b-3p, hsa-miR-93-3p, hsa-miR-663a, hsa-miR-4469, hsa-miR-192-5p, hsa-miR-507, hsa-miR-4423-5p, hsa-miR-6785-5p, hsa-miR-6833-3p, hsa-miR-3135b, hsa-miR-372-3p, hsa-miR-3666, hsa-miR-1227-5p, hsa-miR-6892-3p, hsa-miR-122b-3p, hsa-miR-20b-5p, hsa-miR-4279, hsa-miR-3192-5p, hsa-miR-1229-3p, hsa-miR-185-5p, hsa-miR-5006-3p, hsa-miR-4723-3p, hsa-miR-7106-5p, hsa-miR-658,
hsa-miR-204-5p, hsa-miR-526b-3p, hsa-miR-941, hsa-miR-520h, hsa-miR-8485, hsa-miR-1273h-5p, hsa-miR-20a-5p, hsa-let-7a-5p, hsa-miR-454-3p, hsa-miR-107, hsa-miR-6769b-3p, hsa-miR-520c-3p, hsa-miR-6501-5p, hsa-miR-490-3p, hsa-miR-512-3p, hsa-miR-5089-5p, hsa-miR-486-3p, hsa-miR-652-3p, hsa-miR-302a-3p, hsa-miR-21-5p, hsa-miR-4482-3p, hsa-miR-296-5p, hsa-miR-148a-3p, hsa-miR-30b-3p, hsa-miR-3189-3p,
hsa-miR-302b-3p, hsa-miR-190a-3p, hsa-miR-483-3p, hsa-miR-30c-5p, hsa-miR-20a-3p, hsa-miR-224-5p, hsa-miR-6724-5p, hsa-miR-603, hsa-miR-142-3p, hsa-miR-29c-3p, hsa-miR-7851-3p, hsa-miR-640, hsa-miR-410-3p, hsa-miR-27a-3p, hsa-miR-124-3p, hsa-miR-216a-5p, hsa-miR-450b-5p, hsa-miR-4297, hsa-miR-6875-3p, hsa-miR-7-5p, hsa-miR-375-3p, hsa-miR-6747-3p, hsa-miR-3160-3p
